# Aggresome

Organism: Homo sapiens
Source: Harmonizome dataset COMPARTMENTS Curated Protein Localization Evidence Scores 2025
Set type: cellular component
Association: protein-cellular component associations by integrating evidence from manual literature curation
Measurement: association by literature curation

An inclusion body formed by dynein-dependent retrograde transport of an aggregated protein on microtubules. (Gene Ontology, GO_0016235)

Genes (37):
RNF32, UBQLN1, HSPA1A, HSPA1B, EPS15, PSEN1, TRIM37, UBD, CARD14, EDEM1, SLC2A14, CPNE1, EEF2, ZBTB14, TRIM66, HOXC9, PRKCQ, XRN2, POLD1, SLC2A3, SFMBT2, URB2, TDP2, FGR, RANGAP1,
HOXD3, DVL2, KLF8, HDAC6, HSPB7, BAG3, STRADB, CABIN1, KLHL14, PRDM16, PRKN, SQSTM1

Link: http://amigo.geneontology.org/amigo/term/GO:0016235
